Organism: Homo sapiens
Source: Human Phenotype Ontology gene annotations
Further genes annotated only to more specific terms: 538

Genes with this phenotype in their diseases (6):
- DLK1 (delta like non-canonical Notch ligand 1): Kagami-Ogata syndrome due to paternal uniparental disomy of chromosome 14 (ORPHA:96334, occasional)
- MECP2 (methyl-CpG binding protein 2): Proximal Xq28 duplication syndrome (ORPHA:1762, frequent)
- MEG3 (maternally expressed 3): Kagami-Ogata syndrome due to paternal uniparental disomy of chromosome 14 (ORPHA:96334, occasional)
- NLRP3 (NLR family pyrin domain containing 3): Muckle-Wells syndrome (ORPHA:575, occasional)
- RTL1 (retrotransposon Gag like 1): Kagami-Ogata syndrome due to paternal uniparental disomy of chromosome 14 (ORPHA:96334, occasional)
- TBX3 (T-box transcription factor 3): Ulnar-mammary syndrome (ORPHA:3138, occasional)

Phenotype: Hernia of the abdominal wall
The presence of a hernia in the abdominal wall.
Identifier: HP:0004299
Synonyms: Herniated abdominal wall
Parent terms: is a Abdominal wall defect; is a Hernia
Child terms with annotated genes: Inguinal hernia (339); Umbilical hernia (330); Omphalocele (84); Ventral hernia (5); Incisional hernia (4); Femoral hernia (18)
